periventricular nodular heterotopia 8
Rattus norvegicus, Alliance of Genome Resources disease annotations

A periventricular nodular heterotopia characterized by abnormal neuronal migration during brain development, resulting in delayed psychomotor development that has material basis in heterozygous mutation in the ARF1 gene on chromosome 1q42.

Identifier: DOID:0061245
Synonyms: ARF1-RELATED +A174:D174CONDITION; ARF1-RELATED DISORDER; PVNH8
Parent terms: is a periventricular nodular heterotopia; is a autosomal recessive disease
Evidence codes: IEA electronic annotation

Associated genes (1):
- Arf1 (ARF GTPase 1): implicated via orthology, IEA based on ARF1 (Hsa)
